# lateral hypothalamic area, anterior region, left

Organism: Homo sapiens
Source: Harmonizome dataset Allen Brain Atlas Adult Human Brain Tissue Gene Expression Profiles
Set type: tissue
Association: gene-tissue associations by differential expression of gene across tissues
Measurement: gene expression by microarray

High expression (639):
F2RL2, PCTP, OXTR, PANX3, HGSNAT, CALCR, IGDCC4, LHX8, GAD2, KRTAP5-4, AKIP1, KCNE2, HSFY1, KLHL29, SCGN, OR5B21, APOA5, VSTM5, HES5, SLC25A36, ARHGAP36, TSPYL4, NEK4, TRAPPC3L, YDJC,
ACOT12, CYP4Z1, FAM169A, TMEM106B, FMO2, LIN28B, OXT, AVP, PATE2, ENHO, DGKK, TRH, MYH7, VAX1, GHR, MEST, PLIN1, TMEM100, PNOC, ZFP28, MRAS, DIRAS3, GHRH, PABPC1L2B, MTREX,
GAL, ZKSCAN2, NUB1, NTSR2, PRDM12, EGFL6, AVPR1A, TLR4, OR5T2, DPY19L4, TMEM114, PEX3, MBNL3, ZMYM1, LOC729973, LINC01548, PCDH17, NDST4, CASTOR1, NINJ1, PCGF5, PLCH1, ACOT9, FGF2, ZXDA,
A2ML1, IGSF1, PCSK1N, OR2T34, LEKR1, ZNF826P, STK32B, DTD1, DRC1, PTGDR, CISD1, NAP1L3, ZNF571, LOC100130256, HS6ST2, OR6X1, SCML4, ITM2C, ZFHX4, PHF13, KLHL15, PCDH15, TMEM196, TAF1A, CCDC174,
RAB34, SLC22A17, SLC22A6, FAM117B, OR13C5, C2orf72, SAMD3, MYL7, HACD3, IMPACT, GNG8, ASF1B, GNAS, LOC389607, FUCA1, SPRR2G, CIROZ, AEN, PPP2R5E, LIN7B, KRTAP4-11, ANKRD55, EMC1, COL9A1, TNS3,
OSBPL11, GREB1, KLHDC10, SRSF12, PEG3, SCAPER, CD200, ONECUT1, FLJ13224, TAC3, CT45A1, ZNF10, SCN7A, IGFN1, DNAJB7, RNMT, LOC150519, FGFR3, FAM133A, THSD7B, OR5M9, DLL3, TGFBI, SPIN4, CEP290,
CD300A, TMEM41B, SIM1, MAEA, TRDN, ANOS1, POLR1F, ZMYM2, DLX2, APOE, CCL25, AFAP1-AS1, CEBPZ, OTP, KRTAP3-1, GLUD2, MIA3, PGR, PEX39, ZBED10P, N4BP2, PARN, GALR2, FNDC9, ALDH5A1,
PTDSS1, LINC01547, APOC1, TMEM255A, GXYLT1, ISYNA1, SCN5A, SHISAL2A, ATXN3, PAICS, PADI4, POLI, CALY, ZFR2, CXXC4, CHST9, MAGEL2, G3BP2, AMD1, BPNT2, TFF2, AHCYL1, LAPTM4A, NTS, PRKX,
WDR3, TLE4, TSN, TUBG1, L3MBTL3, SEMA5A, PEG10, FANCL, CD81, PCYOX1, NAGS, EMILIN1, TTPA, DLK1, B3GNT1, MSH2, PTGFR, SRY, GALR1, C17orf67, ALG5, ZFHX4-AS1, PMCH, SRP72, MYOZ3,
KBTBD6, TMEM248, NEXMIF, SMCO4, RNF139, HMGN5, HTR7P1, PSMD5, PUM1, GAD1, XK, GAREM2, MCC, EAF2, CRIM1, SMARCD3, UTP11, SNX13, TNFAIP2, KIF11, SHC2, GRIK1, BMP2K, BCL2, TMA7,
SLC25A21-AS1, OR6Q1, PGAP1, AASDHPPT, RCN2, UNC119B, SLC7A3, SCARNA17, NHLRC3, RIMBP3, TRO, WDR43, CD19, ZNF585A, PTN, NUFIP1, RBM45, N4BP2L2, EIF1AY, NUDT10, KCNIP1, TUBB8, TLCD1, TERF2IP, PPIL4,
FOXJ3, ORMDL1, MC3R, NUFIP2, SLC7A10, SNX4, EIF3M, TRIM66, TBX5, HCFC2, KIF26B, DSEL, FNDC3A, NLGN4Y, RSPRY1, CPED1, SPAST, EDNRB, C3orf38, C22orf42, SLC26A11, ZMYND12, SLC25A21, FCHSD2, GABRE,
EID1, NFIL3, HEYL, CFC1, FLJ37035, RNF114, DRAM1, CYP4X1, MAGED4B, RADX, CYP4F11, LOXL1, SLC32A1, TMEM91, CASD1, LRIG1, TSEN34, CITED1, ADAMTS9, LINC00602, ZNF518B, MTHFD2L, GLUD1, HDGFL1, ZNF676,
FABP1, ELP2, ARHGAP42, SAMTOR, ELAC1, NCBP2, DCAF4, PLPP3, PEX11A, NAA38, RNGTT, GCFC2, CDCA7, CHST7, TXNRD3, CD83, CEP97, ACO1, MRPL32, ZFHX3, B3GALNT1, DNAH14, PTGER4, SERPINE2, MRPL34,
GLRA2, UPRT, TST, MIR9-1HG, AP1S2, NEBL-AS1, SGSH, BLCAP, ONECUT2, ECEL1, PON3, RBBP8, ZNF623, SLC4A4, ANKFN1, WDR75, SREBF1, RAB14, LOC644794, RIOK1, SCGB3A1, ATPSCKMT, MUC3B, ZNF404, INTS2,
GEN1, LOC728392, HTR2C, TMEM89, ASIC1, SCAMP1, TRPS1, GMPR, SRBD1, PENK, CD36, LOC390705, ZNF18, UBR1, TXLNG, BAALC-AS2, ATP4B, LONRF2, E2F6, PNPLA4, CEP41, CRHBP, CDC25A, TATDN3, OPN1SW,
PRY2, WDR5B, NIPSNAP2, EVI5, DLX1, PLXNC1, QPCT, GPR143, ZNF718, TMEM74B, SPMIP5, COLEC12, CYP2J2, CFAP91, NSUN7, RAPSN, GSTA5, CITED4, PLSCR1, PLOD2, PSMB4, CCDC91, ALOX15, ARSL, TM9SF3,
LNP1, SCN3A, MAK16, FOXD1, IKZF2, SLC27A2, ERBIN, BIRC3, ERICH5, DCT, WDR48, GPR17, HSPA13, ONECUT3, RESP18, SAYSD1, TMEM267, TTC27, RWDD2A, MRPS35, PACRG, PLSCR4, RAB3B, ERAS, SOX2,
HDC, MSRB2, HENMT1, CNGA3, NKAIN3, TAS2R9, AIG1, TESMIN, CSMD3, ME1, PCDH11Y, HSPBAP1, LOC100132240, TIMP3, SLC22A3, GABRP, GABRQ, INSM2, MRPS26, DYTN, MINAR2, RNASE2CP, MTM1, TBX19, WDR27,
ZDHHC15, EFNB3, PTGER3, LMAN1, RALYL, CTXN2, SLC25A28, DLX6, AMBP, NKX2-8, TPST1, NGB, CD79A, STRN3, CCDC122, LCE1E, CRABP1, ISL1, TOMM20L, TMX4, SWT1, CCDC191, TRAPPC13, NFKBIA, GALC,
BRINP3, CTH, ZNF215, CD247, MAPK6, ASIC2, XIAP, STAR, LHX6, MOV10, UTP25, PNPLA8, TMEM135, SLC6A11, ZNF280B, LRRC55, NAP1L5, TRIM24, TGIF2LY, DCUN1D4, METTL4, RGS22, KLHL35, PRM1, NKRF,
BAIAP3, ATP2C2, GLI1, CACYBP, PGM3, LMBR1, DRD5, SELENOF, ZNF280A, KLRC3, INSYN2A, CADM1, NKAIN4, ASIP, JUNB, EIF2AK2, SEL1L, WNK3, SUN3, SYTL4, PARD3B, ZNF853, RPAP3, SENP6, LRATD2,
NAALAD2, PAK1IP1, ZSCAN1, ACTA1, NIFK, PRKACB, LOC79160, LPP, RIMOC1, SOAT2, WNT4, SLC5A12, NPY2R, ERICH2, FOXJ1, CLUL1, ALDH3A1, PABPC1L2A, MRPL57, GSPT2, GDPD2, LOC100288911, TRMT112, IL13RA2, C1QTNF12,
PDLIM4, TLE6, UBAP1L, COX18, UQCC6, SCARF2, CXCL2, GPC3, PWAR5, ZNF483, UGT2B10, PTPRG, TLR10, CREB3L3, SIX3, CPEB2, TSPAN33, ZNF585B, MFF, KCNK17, TXNDC5, CLIC5, OCRL, CFAP70, RFK,
DTNBP1, OTULINL, NAP1L6P, NHS, ZNF85, CTHRC1, CRYL1, ZNF512, PTS, LOC441052, TMEM17, MMUT, CDH1, PCDH18, CTAGE9, VWA5A, H1-1, ANKRD7, MEAF6, CACNA2D2, TRIM2, ABHD1, PNPLA5, ALK, TIGD7,
SPACA9, B4GALT7, STARD7, BTG3, FBXO15, C6orf52, TRIL, SMC4, DIS3L, VAV1, MRPL30, IRF5, GJA10, ANO2

Low expression (792):
PLEC, TACSTD2, FGFRL1, SEPHS1P4, HPSE, GPR63, METTL27, RNPEP, MAZ, HDAC3, H4C8, ACP2, MAPK15, MPZ, TBX1, PEX5, LOC400553, EPN1, SSH2, TNFAIP1, GPR84, RGP1, HCFC1, CABIN1, EEFSEC,
STAP2, CHMP6, TAPBP, SH3BP5L, ODF4, AMIGO1, FAM180A, EDC4, HMCN2, LOC652276, PSG3, NUTM2E, TFAP2E, BAX, LRFN1, IMPDH1, COL4A1, RBP5, CDHR3, ZNF837, A4GALT, OTUD7A, ATP9B, SLC6A4, TCL1A,
ARVP6125, DDX49, CPZ, NUCB1, PLEKHA8, ARHGAP39, HES6, SBNO2, GBP5, ACSM1, ARSB, ASPDH, MBLAC1, MORN1, LDLRAD2, LINC00442, MXRA7, RSPH3, TNRC18, AXIN1, TTTY4B, SPDYE3, RAB3D, CAPN5, YJU2,
LINC02907, MSX1, TRIM26, SLFNL1, NOTUM, KRT1, EHD4, OTUB2, LOC100131510, AQP3, UBE3B, FURIN, P2RY11, PRCC, TANGO6, PCSK7, CEACAM7, RBPMS2, TNFRSF4, FAM193B, ARFRP1, STK16, DOT1L, STYXL1, EIF4E2,
BCAT2, SP9, LOC199882, FLAD1, PPP1CA, CERKL, LPAL2, TMIGD2, RAB1B, PBX2, CXCL8, SPIC, SEMA6B, GTPBP6, SSPOP, OR4F21, MLLT6, DCAF8, CRYBG2, NOB1, CEP85, EN1, PCDHB18P, HNRNPA0, TRAPPC14,
MLXIP, USF2, CFL1, IMPG1, AKAIN1, MAX, SNX12, NTF3, PRR23A, MED18, CASP12, NSDHL, LENG1, EPHB3, PRR22, OGT, ZDHHC14, CAMKK1, RDH5, TOP3B, UBAP2L, GJA5, CARD16, PSMB3, VPS37C,
BUD31, DES, MAPK8IP3, UXS1, PHOSPHO1, ZBTB4, MRM3, CNTFR, RASSF1, KRT39, PDP2, C6orf141, RAD54L2, CRYGN, ANP32AP1, WDR45, CATSPERG, CFHR4, ENDOG, ABCB8, HES7, CHCHD7, MED21, NCK2, ITIH4,
PABPC4, SLC38A12, FBXL9P, PDZD4, CFAP299, GYS1, OSBPL7, ANGPTL1, TBC1D17, LOC401010, SUMO1P1, SLC25A19, SLC35G1, NAPA, LOC731157, FBXL22, HMGB3P30, CORO1B, LINC01521, FAM32A, SRCAP, EXOSC6, TFE3, SNED1, FGL1,
SLC25A52, HSFX1, ADH4, FFAR3, PLEKHG2, PNPLA7, TNPO2, CACNG7, LINC00552, GIGYF1, TNFSF13B, DLST, ZNF574, LOC730153, ATXN3L, SLC26A1, DGKZ, ENTREP3, EBP, TFAP2C, TMEM207, LINC01565, OBP2B, PKN3, LOC284072,
CCDC157, EXT1, PCBP2, IZUMO4, TYSND1, OR1F2P, FBXO44, RNASEH1, H2BC5, LOC100132304, ZNF511, URM1, RPTOR, MTCP1, BIN3, TIMCCP1, FSD1L, KLHL36, SULT2B1, CALML6, CAGE1, SULT1A3, SCN10A, FOXO3, PMM2,
MYH9, POLR3D, ISOC2, MGLL, DUX4L15, H2BC15, FOXD4L3, OR2A5, KARS1, USP19, KLC4, FAM124B, IKBKG, TLCD3B, CORO2B, LRWD1, FAHD2A, SYNGR4, ZBTB7A, AP5B1, DELE1, MIF4GD, VPS25, SNRNP35, PLN,
HCCS, EFCAB3, RNF5P1, CYTH2, LSP1, OR5A2, INCA1, HNRNPA2B1, DNAJC14, HOXB2, H4C6, PIK3R2, GJC1, RREB1, AMDHD2, PRG3, MIR31HG, AXIN2, SPINK2, TSPAN14, KRTAP21-1, JPH1, SACK1H, PES1, NFIC,
DUSP23, DAPK3, TPTE2P3, CLCN4, PRSS57, MGP, ANKRD52, GAPDH, KRTAP5-6, HMGA1, WHR1, ZFAND3, MSTO1, VIPAS39, HDGFL2, SPATA31C1, DQX1, CHRNA10, KLC2, LOC440461, CBX6, TBC1D10B, ATXN7L1, IGFBP5, KLHL30,
TAP2, NXPH3, TNFSF9, TMT1B, SCN4B, CA5BP1, JOSD1, TCF3, CEMIP, U2AF2, POLE, AQP7, MPI, TBL3, HORMAD2, SPDYE1, GRAMD1A, CHRNA6, LTK, PGCKA1, BEST3, LINC02693, TMEM184B, PRSS33, WFDC5,
MRPL12, ALAD, PSPN, SLC35F6, ZNF48, RSPO1, PPP1R3F, ADAMTS16, PUS10, IL26, RAD51, GGA3, LOC494141, MCOLN1, ZC3H3, SLC49A3, DPP9, SPTAN1, REXO4, CHMP3, NDUFB5, ANXA11, TNNI3K, PPP1R12B, CHST10,
DHDDS, LOC283683, PRDM15, CDCA8, DCTN1, RCVRN, LBX1, INO80D, PPP1R7, CDK9, SYT7, PROSER3, INO80E, CITED2, DRG1, SOX12, INGX, CSMD2, SNORD22, KCNK9, KRT7, LRRC23, CHIT1, SNX33, ATP2B3,
LOC644172, ZNF467, PDAP1, ARID3A, BMS1P12, WBP2, LOC441722, DLG4, INTS11, MROH1, GOLGA2P10, SHANK3, NYAP1, OSBP2, CTU2, CARM1, POLR3A, SAC3D1, RC3H2, NPR1, SAMD1, PSMF1, TRAM2, LOC645181, GATB,
HNRNPA1P33, NUP214, TYRO3, CCDC86, DUS2, EIF2B3, TTI2, ACTN4, INPP5J, PKD1P1, ASPHD1, SAFB, MTDH, PAF1, LAG3, ARMC7, TRAPPC9, GALNT14, CCDC51, SELENON, KDM4B, FLCN, PRUNE1, OR10Q1, KCNJ9,
RASIP1, FAM167B, ZNF575, MIEF2, PIP5K1C, BCL2L2, ACTG2, DUXA, ZNF689, TRIR, KCTD2, APBA1, MPP4, ANPEP, LETM1, PHYKPL, MRGBP, PRR7, POTEM, ZBTB18, TBC1D25, ISG20L2, ZNF835, VPS36, LINC00663,
R3HCC1, COPS7B, PCDHB8, GPR174, PRAP1, RFC4, PEX6, SNX11, NEUROD2, LAMC1, COL5A3, VPS29, EMC3-AS1, APC2, TTLL5, SARS2, CDK16, DBNL, TEF, MMP24, PKP2, MRGPRF, GGCX, SFTPB, GLRX,
MEF2A, CA7, ZNF354C, DUSP14, SEMA7A, MYOM2, AFG1L, EMC6, FMNL1, HOXA4, ALPL, COA8, MBD3, LOC100128816, UBL7, SLC22A25, SETMAR, WDR86-AS1, SUMO1, CTAG1B, PTPN1, FLJ42627, CPLX3, COASY, CALM1,
FAM50A, CHST2, RPL27, NOC2L, GMEB2, OTX1, RLN3, SYNE2, COPS8, GJD2, H2AC16, CKS1B, DMRT3, H2AC8, NOS1AP, MYPOP, CSNK1G2, H2BC8, KCNK12, SCN1B, BRSK1, ATP1A4, SPTB, ADGRA2, PCDHAC1,
PDRG1, FBXW10B, MIR600HG, ATP1A3, ZNF101, LOC728175, GFOD1, ANXA6, ZNF764, GABARAPL1, FAM209B, ABHD15, MRM1, LOC391334, GPSM1, COL6A2, VPS4A, SERTAD1, SLC7A5P2, HIVEP3, PLAUR, AIMP2, DDIT4L, SPON2, PRKCD,
SPATS2, XAB2, LMBR1L, SLC30A4, HS3ST3B1, FLOT1, RNF43, MRPL24, VTI1A, SYS1, CCBE1, TRIM46, STARD5, CCL27, HDHD5, PPARD, HSPB7, USP2, PIGS, MARCO, CBY1, RRP1, GRIK4, NAXD, SMYD5,
STX1B, MFHAS1, KCNA1, DPP6, ODAD3, BRSK2, CNOT8, ST3GAL1, RHOJ, EOLA2-DT, IRS2, IL36B, ADAM9, APEX1, INTS15, ABHD6, CAMKK2, ELMO1, ALKBH3, SPATA2L, LCE5A, UQCC4, ANKRD62, CLK2P1, NPHS1,
MAGEA12, RNF38, PLGLB2, EIF3D, DEPDC5, ENSA, DIRAS1, DEPDC4, MYB, GATAD2B, PPP1R18, ARHGAP9, NUDT1, ZNF827, ITGA9, AOPEP, ALAS1, GRAMD1B, EEF2, PCDH1, KDM7A-DT, VPS18, CIZ1, DNAJA3, SPRY2,
GHRLOS, RETSAT, ALDH8A1, LEFTY2, BSG, FLJ12825, CUEDC2, LINC00938, D2HGDH, SETD1B, OR51A7, OSTF1, SBK1, RFWD3, ST7-OT3, SH3GL1, PRSS21, NACC1, ETV5, CAPN14, DAXX, ATP2B2, CDC37, RPS6KL1, CCDC158,
RNF144A, OGG1, MST1R, BMP8B, PCDHB9, FBXW12, BBC3, LYPD8, QTRT1, RTN4R, CARS2, TMEM97, GLYATL2, MRPS27, PCNX3, NPAS2, ELAVL3, GABRD, ITGB1BP1, DHX37, SDHC, NR1I3, SNRPE, MPDU1, TBC1D16,
ISY1, PAK4, RPAP1, DHX29, PRRT3, SH3TC1, ZFYVE28, MYO18A, NKIRAS2, NEK2, TNNI2, ZBTB45, SH2D1B, BMP4, PTPA, SMG5, TTLL11, CIB3, PCGF1, KCNN2, AP1S1, PINX1, GDNF, TSPAN5, CYP4F2,
TLE5, BTNL9, TRIP13, FHL2, KLF9, FBXO31, ZC3H7B, SRSF9, HSPA12B, VMA12, VPS53, AP2A1, ZYX, ERGIC1, GRIN2A, CRIPTO, CUTC, DDX19A, CENPBD2P, NCLN, SPINK6, UNK, CYB561D1, SREBF2, WNK2,
MTMR3, UXT, HOXC12, LRRC2, S1PR4, SRF, GDE1, DPYSL2, KRT17, CCDC71, PFKL, C11orf68, PPIH, COMMD7, CNOT12, HNRNPUL2, PLPBP, CCER2, IGHMBP2, SLC47A1, MSRA, EWSR1, SLC35C1, UBE2I, PTPRB,
CA4, TNFRSF14, PLD4, GOLGA2P7, EIF1P3, LOC220729, LMTK2, KMT5A, SAT2, SIRT7, NNMT, DNAJC7, CPNE9, LOC729317, PABPN1, TRIM41, FAM168A
